# miR-140 (microRNA 140)

Organism: Homo sapiens
Source: LncTarD

Negatively regulated targets (1):
- SNHG20 (small nucleolar RNA host gene 20): Laryngeal squamous cell carcinoma, interact with protein, cell proliferation(+); PMID 31081112
